Nystatin
Homo sapiens, Harmonizome dataset CTD Gene-Chemical Interactions

A polyene macrolide antibiotic; part of the nystatin complex produced by several Streptococcus species. The keto-form of nystatin A1. (Chemical Entities of Biological Interest Ontology, CHEBI_7660)

Link: http://ctdbase.org/detail.go?type=chem&acc=D009761
Set type: chemical
Association: gene-chemical associations by manual literature curation
Measurement: association by literature curation

Genes (18):
- FAS (Fas cell surface death receptor)
- TNFRSF10A (TNF receptor superfamily member 10a)
- REL (REL proto-oncogene, NF-kB subunit)
- MAPK1 (mitogen-activated protein kinase 1)
- AKT1 (AKT serine/threonine kinase 1)
- RELA (RELA proto-oncogene, NF-kB subunit)
- ICAM1 (intercellular adhesion molecule 1)
- IL6 (interleukin 6)
- IL1B (interleukin 1 beta)
- CASP8 (caspase 8)
- CD40 (CD40 molecule)
- PRNP (prion protein (Kanno blood group))
- TNFRSF10B (TNF receptor superfamily member 10b)
- CAV1 (caveolin 1)
- FADD (Fas associated via death domain)
- CD86 (CD86 molecule)
- MAPK3 (mitogen-activated protein kinase 3)
- CD80 (CD80 molecule)
